# Regulation of Systemic Arterial Blood Pressure by Hormone (GO:0001990)

Organism: Homo sapiens
Source: Enrichr library GO Biological Process 2026
Set type: genes annotated to a Gene Ontology biological process
Resource: http://www.geneontology.org/

Genes (16):
ACE, ACE2, AGTR1, AVPR1A, AVPR1B, AVPR2, CORIN, CYP11B2, ECE1, EDN1, EDN2, EDN3, ENPEP, NOS3, OXTR, RASL10B
